# P3(WBbt:0006772)

Organism: Caenorhabditis elegans
Source: WormEnrichr library Anatomic Associations WormBase 2018
Set type: genes associated with an anatomical structure

Genes (28):
apr-1, ceh-20, cul-2, cye-1, daf-12, daf-3, dpy-19, dpy-7, egl-18, elt-3, ets-4, hbl-1, hlh-3, let-502, let-70, lin-39, lpr-1, nhr-25, nhr-40, plx-1, psa-3, qua-1, ref-2, unc-40, unc-6,
unc-73, unc-83, vab-15
